microRNA set: G0S2
Species: Homo sapiens
Database: miEAA, NPInter mature

microRNAs (43):
- hsa-miR-410-3p
- hsa-miR-9-3p
- hsa-miR-633
- hsa-miR-497-3p
- hsa-miR-374a-3p
- hsa-miR-128-3p
- hsa-miR-16-1-3p
- hsa-miR-377-3p
- hsa-miR-19b-1-5p
- hsa-miR-3143
- hsa-miR-224-3p
- hsa-miR-454-3p
- hsa-miR-19a-3p
- hsa-miR-301a-3p
- hsa-miR-545-3p
- hsa-miR-196a-3p
- hsa-miR-4295
- hsa-miR-3165
- hsa-miR-369-3p
- hsa-miR-379-3p
- hsa-miR-195-3p
- hsa-miR-301b-3p
- hsa-miR-802
- hsa-miR-1179
- hsa-miR-130b-3p
- hsa-miR-146a-3p
- hsa-miR-508-3p
- hsa-miR-2054
- hsa-miR-449c-3p
- hsa-miR-513b-5p
- hsa-miR-424-3p
- hsa-miR-223-3p
- hsa-miR-522-3p
- hsa-miR-4277
- hsa-miR-1323
- hsa-miR-3168
- hsa-miR-130a-3p
- hsa-miR-4310
- hsa-miR-15a-3p
- hsa-miR-330-3p
- hsa-miR-302c-3p
- hsa-miR-15b-3p
- hsa-miR-374b-3p
